Phenotype: decreased central memory CD4-positive, alpha-beta T cell number
Species: Mus musculus
Database: Mouse Genome Informatics, Mammalian Phenotype annotations of single-gene genotypes
Description: reduced number of CD4-positive, alpha-beta memory T cells with the phenotype CCR7-positive, CD127-positive, CD45RO-positive, and CD25-negative
Identifier: MP:0010842
Synonyms: decreased central CD4-positive, alpha-beta memory T cell number; decreased central CD4-positive, alpha-beta memory T lymphocyte number; decreased central CD4-positive, alpha-beta memory T-cell number; decreased central CD4-positive, alpha-beta memory T-lymphocyte number; decreased central memory CD4-positive, alpha-beta T lymphocyte number; decreased central memory CD4-positive, alpha-beta T-cell number
Parent terms: is a decreased CD4-positive, alpha-beta memory T cell number; is a abnormal central memory CD4-positive, alpha-beta T cell morphology; is a abnormal central memory CD4-positive, alpha-beta T cell number

Genes whose perturbation gives this phenotype (6):
- Card11 (caspase recruitment domain family, member 11): Card11<M7Btlr>/Card11<M7Btlr>
- Cd44 (CD44 antigen): Cd44<M1Btlr>/Cd44<M1Btlr>
- Ikbkb (inhibitor of kappaB kinase beta): Ikbkb<M2Btlr>/Ikbkb<M2Btlr>
- Klhl6 (kelch-like 6): Klhl6<m1Btlr>/Klhl6<m1Btlr>
- Nfkb1 (nuclear factor of kappa light polypeptide gene enhancer in B cells 1, p105): Nfkb1<m2Btlr>/Nfkb1<m2Btlr>; Nfkb1<m2Btlr>/Nfkb1<+>
- Rel (Rel proto-oncogene, NFKB subunit): Rel<M2Btlr>/Rel<M2Btlr>
